Gene set: PMC3479095-pone.0047303.s002.xlsx-AA catabolism-Gene Name TEAD1
Species: Homo sapiens
Database: Enrichr library Rummagene transcription factors
Study: PMC3479095
Set type: gene sets mined from supplementary tables of open-access papers
Resource: https://rummagene.com/

Genes (227):
AANAT, AARS1, AASS, ABAT, ACADM, ACADSB, ACAT2, ACMSD, ACO2, ACOT1, ACOT2, ACOT7, ACSL5, ACY1, ADSS1, ADSS2, AGXT, AGXT2, AHCY, ALAS1, ALDH1B1, ALDH3B1, ALDH4A1, ALDH5A1, ALDH6A1,
ALDH7A1, AMDHD1, AMT, AOC2, AOC3, ARG1, ASL, ASNS, ASNSD1, ASPA, ASS1, ATP7A, AUH, AZIN1, BCHE, BCKDHA, BCKDHB, BDH2, CACNA1A, CARNS1, CARS1, CBS, CGA, CHDH, CHPT1,
CHRNB2, CKM, CLN3, CPS1, CPT1C, CTH, CTPS1, CTPS2, CYP39A1, DBT, DCT, DDAH1, DDC, DHPS, DLD, DLST, DMGDH, DOHH, DRD2, DRD4, EHHADH, EIF5A, EIF5AL1, ENOPH1, EPRS1,
ETNK2, FLNB, FOXE3, GATM, GCAT, GCH1, GFPT1, GFPT2, GGT1, GGT2P, GGT3P, GGT5, GGT6, GGT7, GGTLC1, GGTLC2, GGTLC3, GLDC, GLS2, GLUD1, GLUD2, GMPS, GNMT, GOT1, GPAT4,
GPT, GPT2, GPX1, GPX3, GPX4, GRIN2A, GSR, GSS, GSTK1, GSTM1, GSTM2, GSTM3, GSTM5, GSTT2, GSTT2B, HAGH, HAL, HDC, HEMK1, HGD, HIBADH, HNF4A, HPD, HPDL, HPRT1,
HSD17B10, HTATIP2, HTT, IARS2, IVD, KYAT1, KYAT3, KYNU, LAP3, MAOA, MAOB, MARS2, MAT1A, MCCC1, MCCC2, MDH1, MDH2, MLYCD, MMUT, MTHFD1, NAGS, NARS2, NQO1, NR4A2, OAT,
OAZ3, ODC1, OGDH, OTC, OXCT1, P4HA1, P4HA2, PADI2, PAH, PARS2, PCK1, PCYOX1L, PDHX, PDPR, PEMT, PFAS, PLA2G5, PNPLA6, PPAT, PRG3, PRKN, PRODH, PRODH2, PSAT1, PSMA8,
PSMB7, PSMD9, PTPRF, PYCR1, PYCR2, QDPR, QPRT, RARS1, RARS2, SARDH, SARS2, SDHA, SDHD, SDS, SLC16A10, SLC1A4, SLC22A4, SLC22A5, SLC25A15, SLC27A1, SLC36A1, SLC38A2, SLC38A4, SLC3A2, SLC43A1,
SLC43A2, SLC5A7, SLC6A3, SLC6A8, SLC7A10, SLC7A11, SLC7A8, SMOX, SRM, SRR, SUCLG1, SULT1A1, SULT1A2, SULT1A3, SULT1A4, TACR3, TAT, TDO2, TGFB2, TH, TXNRD3, UPB1, UROC1, VARS1, VARS2,
VHL, YARS2
